Organism: Homo sapiens
Source: Harmonizome dataset DisGeNET Gene-Disease Associations
Set type: disease
Association: gene-disease associations curated from genetic association studies
Measurement: genetic association by data aggregation from genome-wide association and other genetic association studies

Genes (10):
BAG3, DES, DMD, FHOD3, FLNC, LMNA, MYH7, PLN, SLC39A8, TTN

Set: Familial Cardiomyopathy
Link: https://www.disgenet.org/browser/0/1/0/C0264789
